Gene list: Orf virus ORF014 modified RING finger protein
Species: Homo sapiens
Database: Enrichr library Virus-Host PPI P-HIPSTer 2020
Set type: human proteins that interact, or are predicted to interact, with a virus or viral protein
Resource: http://phipster.org/

Genes (38):
ANAPC2, APP, BRCA1, CAND1, CUL1, CUL2, CUL3, CUL4A, CUL4B, CUL5, CUL7, ELAVL1, EP300, FN1, GLMN, GRB2, GSTP1, ILK, MSN, PFAS, RAD23B, RB1, RBL1, RBL2, RING1,
RNF2, RNF8, SMAD3, SRC, STAT1, STAT3, TARS1, TP53, TRIM28, TRIM55, UBC, UBD, VARS1
